# abolished protein localization

Organism: Schizosaccharomyces pombe
Source: PomBase single-locus phenotype annotations

A cell phenotype in which a protein does not localize to, and is therefore absent from, a place where it is normally found.

Genes whose perturbation gives this phenotype (3):
- mhf2 (FANCM-MHF complex subunit Mhf2): mhf2delta (deletion, microscopy) PMID:36537249
- nda3 (beta-1 tubulin): nda3-KM311 (amino_acid_mutation, Not assayed or wild type, microscopy) PMID:12007420
- ppr2 (PPR repeat-containing protein Ppr2): ppr2delta (deletion, microscopy) PMID:38499131

Further genes annotated to more specific terms (165):
pqr1, cdc11, dad2, cdc8, atg9, orb6, spo7, rga6, mto1, clr4, dcr1, csc2, meu10, tas3, spn2, spo13, cdc16, atg4, meu17, dlc1, dli1, git3, bub1, ppa3, rga3,
chr4, cdr2, erh1, cfr1, scd1, gfh1, cdc12, dma1, bqt1, spt8, clp1, bir1, byr4, ers1, gpa2, tor1, mis19, mid2, imp1, csc1, sle1, rad24, atg3, fic1, csc3,
rng10, chp1, cyr1, pfh1, mzt1, spn7, rho4, cnp20, scm3, tip1, atg24, klp6, dis1, cdc7, skb1, cdr1, sid1, for3, pmo25, sad1, mal3, slf1, blt1, tea2, tea1,
mis4, plo1, wsc1, cdc3, hhp1, rga7, myo51, apl1, ago1, ask1, cdc13, mis6, atg5, alp14, ase1, atg7, spg1, pcp1, lem2, cdc4, rad21, cut7, mdb1, num1, swi6,
rsp1, spn4, kin1, sid2, atg12, cdc15, apl3, cdc17, pka1, gtb1, cgs1, cam1, hhp2, dsk1, mto2, mis16, cdc25, csi2, atb2, cmp7, mis18, csi1, spn6, bun107, gef3,
cdc14, ssm4, cut1, cnp1, gef2, scd2, ras1, spo20, sgo1, pck2, bgs1, spo15, spn5, par1, mid1, alp16, pds5, alp7, sid4, dhc1, nod1, ppc89, atg1, act1, bch1,
klp9, spn1, klp5, mod5, efc25, spt7, rdp1, myo2, sim4, mcl1, css1, rho1, spt20, ptc4, peg1

Identifier: FYPO:0001375
Synonyms: protein localisation abolished; protein localization abolished
Parent terms: is a abnormal protein localization
Child terms with annotated genes: abolished protein localization during vegetative growth (128); abolished protein localization to medial cortex (27); abolished protein localization to cytoplasm during glucose starvation (1); abolished protein localization to vacuole during nitrogen starvation (8); abolished protein localization during meiotic cell cycle (21); abolished protein localization to lateral cell cortex during glucose starvation (4); abolished protein localization to site of mechanical stress (1)
